# regulation of catalytic activity

Organism: Saccharomyces cerevisiae S288C
Source: Gene Ontology annotations
Aspect: biological process
Evidence codes: IDA direct assay

Any process that modulates the activity of an enzyme.

Complexes and other annotated entities (1):
- Replication protein A complex: involved in, IDA (has input SGD:S000217801) PMID:39913192; IDA PMID:41851108

Further genes annotated to more specific terms (18):
- ARO4 (3-deoxy-7-phosphoheptulonate synthase ARO4)
- CDC6 (AAA family ATPase CDC6)
- ESC2 (Esc2p)
- GCN1 (Gcn1p)
- GYP6 (GTPase-activating protein GYP6)
- MDR1 (GTPase-activating protein MDR1)
- PTC3 (type 2C protein phosphatase PTC3)
- RAS1 (Ras family GTPase RAS1)
- RGD3 (Rgd3p)
- RPP1B (ribosomal protein P1 RPP1B)
- RPS10A (40S ribosomal protein eS10 RPS10A)
- RPS10B (40S ribosomal protein eS10 RPS10B)
- SDH8 (Sdh8p)
- SLI15 (Sli15p)
- SRF1 (phospholipase D regulator)
- TEF1 (translation elongation factor EF-1 alpha)
- TEF2 (translation elongation factor EF-1 alpha)
- YIH1 (Yih1p)

Identifier: GO:0050790
Synonyms: regulation of enzyme activity
Parent terms: is a regulation of molecular function
Child terms with annotated genes: regulation of endodeoxyribonuclease activity (1); positive regulation of catalytic activity (13); negative regulation of catalytic activity (4); regulation of adenylate cyclase activity (1); regulation of hydrolase activity (3); regulation of transferase activity (10); regulation of oxidoreductase activity (1)
